Organism: Sus scrofa
Source: Gene Ontology annotations
Aspect: biological process
Evidence codes: IEA electronic annotation

Genes annotated directly (2):
- RHOT1 (ras homolog family member T1): involved in, IEA
- RHOT2 (ras homolog family member T2): involved in, IEA

Further genes annotated to more specific terms (14):
- HIF1A (hypoxia inducible factor 1 subunit alpha)
- KIFC2 (kinesin family member C2)
- KIFBP (kinesin family binding protein)
- LOC100520992 (protein ARMCX6)
- SYBU (syntabulin)
- KIF5C (kinesin family member 5C)
- ACTR10 (actin related protein 10)
- NEFL (neurofilament light chain)
- SPAST (spastin)
- ARMCX2 (armadillo repeat containing X-linked 2)
- HDAC6 (histone deacetylase 6)
- ARMCX3 (armadillo repeat containing X-linked 3)
- KIF5B (kinesin family member 5B)
- HSBP1 (heat shock factor binding protein 1)

GO term: establishment of mitochondrion localization, microtubule-mediated
The directed movement of the mitochondrion to a specific location, by a process involving microtubules.
Identifier: GO:0034643
Synonyms: establishment of mitochondrion localisation, microtubule-mediated; microtubule-mediated mitochondrion localization; mitochondrial localization, microtubule-mediated
Parent terms: is a microtubule-based movement; is a establishment of mitochondrion localization
Child terms with annotated genes: mitochondrion transport along microtubule (15)
